CREBL2 (cAMP responsive element binding protein like 2)
Homo sapiens, ChEA3 tissue library, adipose

Content: genes co-expressed with the factor in samples of this tissue

Co-expressed genes (300):
LMBRD1, SELENOP, RHOQ, HNMT, RABL3, UBA2, SETD3, THAP12, EIF4E3, CMPK1, ENPP4, SLC66A3, PHF10, PLEKHF2, ZBTB14, FAM107B, SNX5, STX7, RNF146, AP1S2, CHMP3, PLPBP, RNF13, CAT, FBXO3,
HBP1, CSDE1, PCMTD1, SERINC1, DDHD2, REEP5, ZNF204P, KAT2B, EMC2, FBXL3, AIDA, SACM1L, NHLRC3, LPAR6, ZNF25, PCMTD2, IGIP, CD46, GGTA1P, PPP6C, CD164, UBL3, CREG1, CLIC2, ARLN,
TMEM167B, N4BP2L1, ITGB1BP1, POLI, TMEM50B, BNIP2, TBC1D15, SLU7, CRBN, ANXA1, IFNGR1, ECM2, NDFIP1, VTI1B, VAMP3, CERT1, RNF141, AKAP7, UGP2, GPR160, CLDND1, SAP30L, ZDHHC17, GABPA, MTURN,
RBM3, CCDC50, VPS29, HSD17B11, CHURC1, HMGB1, CASD1, ITM2B, ANAPC16, CEBPG, BCAP29, CCDC82, FEZ2, GPR34, LRRCC1, SYPL1, CTSO, C11orf58, ADGRL4, NR1D2, MYZAP, NPY5R, ZMYND11, PPP2R5C, SEC62,
PLSCR4, TSPAN12, ITM2A, VAMP4, SUCNR1, MEAF6, OXR1, SGCB, MDFIC, ANKRD46, CAPZA2, MFSD8, RMDN1, PALMD, RCBTB2, FCHO2, VWA5A, CNOT8, PCNP, CAV1, RASSF3, METTL14, DYNC1LI2, CEP57, MORF4L1,
CCDC121, OSGIN2, ST13, FMO4, C1orf115, SKAP2, WBP4, CD36, ZRANB2, ARHGAP42, ATG14, SBDS, H2AZ2, TSN, PIK3CB, FGL2, WWP1, DRAM2, FANCL, ANXA7, LRRC70, ANAPC4, USPL1, ACBD5, MT-CO1,
PRKAR2B, NEK7, TMEM168, ZFAND1, TENT2, MGST1, BORCS7, KLF11, IKZF5, NR2C1, GIMAP2, TAF9B, SEPSECS, MIMS2, SCP2, TIA1, SH3BGRL2, KRCC1, TTC32, PPM1A, GPC3, CALM1, ADAM22, PPCS, ARGLU1,
NXT2, TRMT13, DORIP1, SRP9, CRTAP, BTC, CCNG2, RYK, P2RY14, LEPROT, PNRC2, RRAGD, GLOD4, CPED1, TMBIM4, TLR5, CDV3, ABHD3, MYCT1, GNAI1, MT-ND1, USP12, ZNF449, NDUFA5, ASPH,
FRA10AC1, SHTN1, TTC33, OSTM1, MBD2, CAB39, BCL2L2, CLEC4A, GCLC, CGGBP1, DIPK1A, XPA, ZMAT1, GNG2, RNF19A, SLC35A1, IFNAR1, DCUN1D4, FAIM, RPL22, TDP2, SMARCE1, CLEC2B, BHMT2, MOAP1,
PCOLCE2, PGRMC2, ANKRD10, SEPTIN10, ANKRD49, LPGAT1, SLC46A3, DYNLT3, FAM204A, TMEM126B, SH3BGRL, EFCAB14, FBXL5, GMFG, ADH5, CEP120, GPBP1, NAB1, TRAPPC6B, FOXO4, AC069282.6, C4orf33, PRKAR1A, GOLGA8J, NMNAT3,
CHMP2B, NIPSNAP3B, ALDH2, TNFSF10, GIMAP6, PPP4R3B, LGALS8, GIPC2, ZNF706, SH3GLB1, PPP3CB, HLA-DRA, CYYR1, MARCHF7, DDX42, AIF1, LRRIQ3, CEPT1, TM6SF1, RNFT1, FHL1, PCDHB4, RNF180, RNF14, TM4SF18,
ERCC5, TXNIP, ASAH1, TPRG1L, TMEM254, SRSF8, SEPTIN2, CRYZL1, PTGER3, RNF11, EBAG9, RP11-673C5.1, FBXO4, MARCHF5, TMEM37, MT-CYB, UBXN4, SRSF11, EMCN, NFYB, MT-ND4, SLC25A27, CDRT4, RGS22, RP5-1052I5.2
